Organism: Mus musculus
Source: miEAA, GO Annotations indirect mature

microRNAs (42):
- mmu-miR-1192
- mmu-miR-10a-5p
- mmu-miR-290a-5p
- mmu-miR-431-5p
- mmu-miR-294-3p
- mmu-miR-1896
- mmu-miR-302d-3p
- mmu-miR-295-3p
- mmu-miR-1195
- mmu-miR-694
- mmu-miR-1199-5p
- mmu-miR-10b-5p
- mmu-miR-30e-5p
- mmu-miR-669e-5p
- mmu-miR-1955-3p
- mmu-miR-706
- mmu-miR-1981-5p
- mmu-miR-302b-3p
- mmu-miR-292a-5p
- mmu-miR-665-3p
- mmu-miR-690
- mmu-miR-804
- mmu-miR-3470b
- mmu-miR-495-3p
- mmu-miR-3110-5p
- mmu-miR-298-5p
- mmu-miR-339-5p
- mmu-miR-212-5p
- mmu-miR-105
- mmu-miR-876-5p
- mmu-miR-302a-3p
- mmu-miR-3089-5p
- mmu-miR-291a-3p
- mmu-miR-3087-3p
- mmu-miR-3082-5p
- mmu-miR-742-3p
- mmu-miR-759
- mmu-miR-5135
- mmu-miR-3065-5p
- mmu-miR-5125
- mmu-miR-709
- mmu-miR-1971

microRNA set: ceramide phosphoethanolamine biosynthetic process (GO:1905373)
